developmental and epileptic encephalopathy 74
Drosophila melanogaster, Alliance of Genome Resources disease annotations

A developmental and epileptic encephalopathy characterized by onset in the first months of life of refractory seizures and severe global developmental delay with hypotonia, severe motor impairment, roving eye movements, and absent language that has material basis in heterozygous mutation in the GABRG2 gene on chromosome 5q34.

Identifier: DOID:0112210
Synonyms: DEE74; early infantile epileptic encephalopathy 74; EIEE74
Parent terms: is a early infantile epileptic encephalopathy; is a autosomal dominant disease; is a developmental and epileptic encephalopathy
Evidence codes: IEA electronic annotation

Associated genes (1):
- CG8916 (uncharacterized protein): implicated via orthology, IEA based on GABRG2 (Hsa)
